Organism: Mus musculus
Source: MSigDB 2026.2.Mm, GO biological process

Members (11):
Gba2 Ugcg B4galt3 Psap B3galt1 Sgms1 Prkcd B3galt2 Gba1 Fa2h Gltp

Set: GOBP_GLUCOSYLCERAMIDE_METABOLIC_PROCESS
glucosylceramide metabolic process
Exact source: GO:0006678
